Organism: Homo sapiens
Source: Enrichr library DisGeNET
Set type: genes associated with a disease
Resource: https://www.disgenet.org

Genes (40):
- POC1A (POC1 centriolar protein A)
- MLXIPL (MLX interacting protein like)
- ELN (elastin)
- MSX1 (msh homeobox 1)
- KCNH1 (potassium voltage-gated channel subfamily H member 1)
- IHH (Indian hedgehog signaling molecule)
- RSPO1 (R-spondin 1)
- GJB6 (gap junction protein beta 6)
- PIGV (phosphatidylinositol glycan anchor biosynthesis class V)
- EVC2 (EvC ciliary complex subunit 2)
- MPLKIP (M-phase specific PLK1 interacting protein)
- NECTIN4 (nectin cell adhesion molecule 4)
- MCTP2 (multiple C2 and transmembrane domain containing 2)
- GPC4 (glypican 4)
- ATP6V1B2 (ATPase H+ transporting V1 subunit B2)
- PIGA (phosphatidylinositol glycan anchor biosynthesis class A)
- ARID1A (AT-rich interaction domain 1A)
- GDF5 (growth differentiation factor 5)
- RIPK4 (receptor interacting serine/threonine kinase 4)
- ZNF592 (zinc finger protein 592)
- NOP10 (NOP10 ribonucleoprotein)
- WDR73 (WD repeat domain 73)
- FGFR2 (fibroblast growth factor receptor 2)
- TP63 (tumor protein p63)
- FTO (FTO alpha-ketoglutarate dependent dioxygenase)
- PPM1D (protein phosphatase, Mg2+/Mn2+ dependent 1D)
- STAMBP (STAM binding protein)
- ERCC2 (ERCC excision repair 2, TFIIH core complex helicase subunit)
- NHP2 (NHP2 ribonucleoprotein)
- DOCK6 (dedicator of cytokinesis 6)
- EVC (EvC ciliary complex subunit 1)
- ARHGAP31 (Rho GTPase activating protein 31)
- CDH1 (cadherin 1)
- GPC3 (glypican 3)
- BHLHA9 (basic helix-loop-helix family member a9)
- ALG3 (ALG3 alpha-1,3- mannosyltransferase)
- ADAMTSL2 (ADAMTS like 2)
- OFD1 (OFD1 centriole and centriolar satellite protein)
- WNT10A (Wnt family member 10A)
- NSD1 (nuclear receptor binding SET domain protein 1)

Gene set: Micronychia (disorder)
